GO term: photoreceptor cell morphogenesis
Species: Gallus gallus
Database: Gene Ontology annotations
Description: The process in which the structures of a photoreceptor cell are generated and organized. This process occurs while the initially relatively unspecialized cell is acquiring the specialized features of a photoreceptor cell, a sensory cell that reacts to the presence of light. An example of this is found in Drosophila melanogaster.
Identifier: GO:0008594
Parent terms: is a cell morphogenesis involved in neuron differentiation; part of photoreceptor cell development
Aspect: biological process
Evidence codes: IBA biological aspect of ancestor; IEA electronic annotation

Genes annotated directly (2):
- C8orf37 (C8orf37 homolog): involved in, IBA; IEA
- CDHR1 (cadherin related family member 1): involved in, IEA
